# forced vital capacity

Organism: Homo sapiens
Source: Harmonizome dataset GAD Gene-Disease Associations
Set type: disease
Association: gene-disease associations curated from genetic association studies
Measurement: genetic association by data aggregation from genome-wide association and other genetic association studies

The volume of air that is exhaled by a maximal expiration following a maximal inspiration. (Experimental Factor Ontology, EFO_0004312)

Genes (33):
ADCY9, ADGRB3, ANK2, CAMKK1, CDH10, COL21A1, DROSHA, DYNC1I1, ESR1, FKBP14, FRAS1, GABBR2, GALNTL6, GYS1, JAZF1, KLHL1, MAML2, METTL15, MYO10, NCOA7, NELL1, NEU2, NLRP5, NTRK3, OR52B6,
PLEKHA8, PLPPR4, PPP1R7, PPP2R3A, RIMS2, SLC2A13, SYNE1, TMEM181
